Organism: Homo sapiens
Source: Enrichr library Rummagene signatures
Set type: gene sets mined from supplementary tables of open-access papers
Resource: https://rummagene.com/

Labelled down (148):
NEU4, SBK1, BAIAP2L2, ZIC1, VIL1, GADL1, MOXD1, HPSE, SGPP2, GPR20, FSTL5, GATAD2B, MCMDC2, KIAA0513, RGS1, CDH10, NRIP3, TNNT3, PPM1L, SEZ6L, NTSR1, HCN2, PCGF5, RFX8, UNC5D,
LPAR3, ITIH5, FRMPD1, CCDC60, PKD1L3, USF1, MEP1B, TRPC7, EPHX4, MBP, CDH4, TIE1, PSCA, ADCY8, PAQR7, CRNN, SEMA7A, SLC6A1, CSMD1, CDH7, SLC4A4, GNG13, CBLN4, PGR, TNNI2,
SOX10, HS3ST5, NALF2, USP13, DMRTB1, SNX18, CSGALNACT1, ABI3BP, RSAD2, SPIRE2, COL9A3, KCNH7, GOLPH3L, WNT7B, SHISA3, TLR4, INSC, PDE4DIP, ADAMTS7, GDF10, SLC7A14, COLQ, TTN, DRD3, ASTN1,
XRRA1, RYR2, CERS3, THSD1, ABLIM2, GABRA5, CA13, CA12, RIPK4, MAP3K19, MAMDC2, FSD2, SHOC1, GPD1, MC5R, CALCA, GPRIN3, CHRNB4, ITGA2, DHRS9, SLAIN1, CASZ1, PDE6H, CATSPERE, SNAP25,
ANKRD33B, LMX1A, NTRK1, VWC2, MYRIP, PPP1R1C, DACT2, KCNJ8, TRPM3, SCG3, SCUBE2, FGF16, EDNRB, EFHB, FRS3, TRAPPC3L, SCIN, GAL3ST1, CRHR1, PLP1, ISM1, ADAM8, CAV3, TRPM2, ALPK1,
SLC15A2, CHRNA10, STK32A, PADI1, LINC02210-CRHR1, PADI3, TMEM116, RAP1GAP2, TMSB10, PAX3, IFIH1, NINJ2, GPRC5B, OTOGL, PNPLA2, RDH8, SACK1G, NOX3, NDP, MUC13, DYNC1I1, LINGO2, TMEM132E

Set: PMC5728719-elife-28415-fig2-data1.xlsx-15 Leader V 15 Trailer DE dn-Name
Study: PMC5728719
